Gene set: glycosaminoglycan catabolic process
Species: Homo sapiens
Database: Harmonizome dataset GO Biological Process Annotations 2025
Description: The chemical reactions and pathways resulting in the breakdown of glycosaminoglycans, any one of a group of polysaccharides that contain amino sugars. (Gene Ontology, GO_0006027)
Link: http://amigo.geneontology.org/amigo/term/GO:0006027
Set type: biological process
Association: gene-biological process associations from curated gene annotations
Measurement: association by literature curation

Genes (13):
FGF13 IDUA HYAL3 SPAM1 HYAL2 IDS HYAL4 TGFB1 GUSB CD44 GNS CEMIP SGSH
